# regulation of epidermal growth factor receptor signaling pathway

Organism: Caenorhabditis elegans
Source: Gene Ontology annotations
Aspect: biological process
Evidence codes: IBA biological aspect of ancestor

Any process that modulates the frequency, rate or extent of epidermal growth factor receptor signaling pathway activity.

Genes annotated directly (3):
- rom-4 (Peptidase S54 rhomboid domain-containing protein;Rhomboid-like protein): involved in, IBA
- rom-3 (Peptidase S54 rhomboid domain-containing protein): involved in, IBA
- mvb-12 (Multivesicular body subunit 12A): involved in, IBA

Further genes annotated to more specific terms (11):
ark-1, dpy-22, ipp-5, lst-2, pat-2, pat-3, ptp-2, sft-4, sli-1, tln-1, W05B10.4

Identifier: GO:0042058
Synonyms: regulation of EGF receptor signaling pathway; regulation of EGF receptor signalling pathway; regulation of EGFR signaling pathway
Parent terms: is a regulation of ERBB signaling pathway
Regulates: regulates epidermal growth factor receptor signaling pathway
Child terms with annotated genes: negative regulation of epidermal growth factor receptor signaling pathway (9); positive regulation of epidermal growth factor receptor signaling pathway (2)
